Organism: Homo sapiens
Source: miEAA, miRTarBase mature

microRNAs (2):
hsa-miR-218-5p hsa-miR-29a-3p

microRNA set: SFRP2
